Organism: Caenorhabditis elegans
Source: Gene Ontology annotations
Aspect: cellular component
Evidence codes: IBA biological aspect of ancestor; IEA electronic annotation; ISS sequence or structural similarity; NAS non-traceable author statement

Genes annotated directly (8):
- sec-5: part of, NAS PMID:26633194; IEA; IBA; ISS PMID:25102190
- sec-6: part of, NAS PMID:26633194; IEA; IBA; ISS PMID:25102190
- sec-8: part of, NAS PMID:26633194; IEA; IBA; ISS PMID:25102190
- sec-15: part of, NAS PMID:26633194; IBA; ISS PMID:25102190
- exoc-7: part of, NAS PMID:26633194; IEA; IBA; ISS PMID:25102190
- sec-3: part of, NAS PMID:26633194; IEA; IBA; ISS PMID:25102190
- sec-10: part of, NAS PMID:26633194; IBA; ISS PMID:25102190
- exoc-8: part of, NAS PMID:26633194; IEA; IBA; ISS PMID:25102190

GO term: exocyst
A vesicle tethering complex peripherally associated with the plasma membrane that determines where vesicles dock and fuse. At least eight complex components are conserved between yeast and mammals.
Identifier: GO:0000145
Synonyms: exocyst complex; Sec6/8 complex
Parent terms: is a vesicle tethering complex; part of cell cortex
